# Motor Cortex-cluster-NOSTRIN+ SRGN+ Layer 2-5 Endothelial Cell

Organism: Homo sapiens
Source: Enrichr library Azimuth 2023
Set type: marker genes of a cell type
Resource: https://azimuth.hubmapconsortium.org/

Genes (9):
- IFI27 (interferon alpha inducible protein 27)
- HLA-E (major histocompatibility complex, class I, E)
- EMCN (endomucin)
- NOSTRIN (nitric oxide synthase trafficking)
- SRGN (serglycin)
- ABCG2 (ATP binding cassette subfamily G member 2 (JR blood group))
- CLDN5 (claudin 5)
- LEF1 (lymphoid enhancer binding factor 1)
- FLI1 (Fli-1 proto-oncogene, ETS transcription factor)
